leukocyte migration involved in inflammatory response (GO:0002523)
Mus musculus, miEAA, GO Annotations indirect mature

microRNAs (18):
- mmu-miR-33-5p
- mmu-miR-29a-3p
- mmu-miR-343
- mmu-miR-342-3p
- mmu-miR-207
- mmu-miR-135b-5p
- mmu-miR-15a-5p
- mmu-miR-122-5p
- mmu-miR-377-3p
- mmu-miR-181a-5p
- mmu-miR-758-3p
- mmu-miR-3473b
- mmu-miR-3470b
- mmu-miR-3473c
- mmu-miR-378a-3p
- mmu-miR-3087-3p
- mmu-miR-135a-5p
- mmu-miR-182-3p
